Organism: Xenopus laevis
Source: Gene Ontology annotations
Aspect: biological process
Evidence codes: IEA electronic annotation

Genes annotated directly (2):
- blzf1.L (basic leucine zipper nuclear factor 1 L homeolog): acts upstream of or within, IEA
- blzf1.S (basic leucine zipper nuclear factor 1 S homeolog): acts upstream of or within, IEA

GO term: Golgi to plasma membrane protein transport
The directed movement of proteins from the Golgi to the plasma membrane in transport vesicles that move from the trans-Golgi network to the plasma membrane. Golgi to plasma membrane transport precedes exocytosis.
Identifier: GO:0043001
Parent terms: is a Golgi to plasma membrane transport; is a protein transport; is a establishment of protein localization to plasma membrane; is a protein localization to plasma membrane
